Organism: Canis lupus familiaris
Source: Gene Ontology annotations
Aspect: biological process
Evidence codes: IEA electronic annotation

Genes annotated directly (2):
- FGFR4 (fibroblast growth factor receptor 4): involved in, IEA
- CYP7A1 (cytochrome P450 family 7 subfamily A member 1): involved in, IEA

Further genes annotated to more specific terms (5):
FGF19 NR1D1 PROX1 STAR STARD4

GO term: regulation of bile acid biosynthetic process
Any process that modulates the frequency, rate or extent of the chemical reactions and pathways resulting in the formation of bile acids.
Identifier: GO:0070857
Synonyms: regulation of bile acid anabolism; regulation of bile acid biosynthesis; regulation of bile acid formation; regulation of bile acid synthesis
Parent terms: is a regulation of ketone metabolic process; is a regulation of steroid biosynthetic process; is a regulation of small molecule metabolic process
Regulates: regulates bile acid biosynthetic process
Child terms with annotated genes: negative regulation of bile acid biosynthetic process (2); positive regulation of bile acid biosynthetic process (3)
